Organism: Homo sapiens
Source: Enrichr library Rummagene kinases
Set type: gene sets mined from supplementary tables of open-access papers
Resource: https://rummagene.com/

Genes (81):
ACAN, ADAM10, ADAMTS1, AGRN, ALDOA, AMBN, ANGPTL3, APLP2, APOB, APOE, APP, AZGP1, BGN, CCN2, CLSTN1, COCH, COL18A1, COL6A1, CPE, CST3, CTSA, DAG1, DPT, DSC1, DSG1,
DSP, ECM1, EFEMP1, FABP5, FABP5P3, FMOD, FN1, FSTL1, GAPDH, GLA, GRN, HABP2, HGFAC, HSP90AA1, HSP90AA4P, HSPG2, IGFBP2, IGFBP4, JUP, KPRP, LAMA4, LCP1, LMAN2, MFAP2, NID1,
NRP1, NUCB1, NUCB2, PAM, PCOLCE2, PIP, PKM, PRDX1, PSAP, QSOX1, RBP4, RCN3, SERPINB12, SLIT2, SPARC, SPARCL1, SPOCK1, SPOCK2, SRPX, TGM3, THBS4, TIMP1, TIMP2, TIMP3, TLN1,
TPI1, TXN, URI1, VCAN, VCL, YWHAE

Gene set: PMC9351455-pnas.2202080119.sd03.xlsx-HEK 4PBA-Gene Names EPHA3
Study: PMC9351455
